Gene list: med13
Species: Homo sapiens
Database: Harmonizome dataset GeneRIF Biological Term Annotations
Description: mediator complex subunit 13. This gene encodes a component of the mediator complex (also known as TRAP, SMCC, DRIP, or ARC), a transcriptional coactivator complex thought to be required for the expression of almost all genes. The mediator complex is recruited by transcriptional activators or nuclear receptors to induce gene expression, possibly by interacting with RNA polymerase II and promoting the formation of a transcriptional pre-initiation complex. The product of this gene is proposed to form a sub-complex with MED12, cyclin C, and CDK8 that can negatively regulate transactivation by mediator. [provided by RefSeq, Jul 2008] (NCBI Entrez Gene Database, 9969)
Set type: biological term
Association: gene-biological term associations from literature-supported statements describing functions of genes
Measurement: association by literature curation

Genes (3):
CDK8 MED12 MED13
